Organism: Caenorhabditis elegans
Source: Alliance of Genome Resources disease annotations
Evidence codes: IEA electronic annotation

Associated genes (7):
- nhr-48 (Nuclear hormone receptor family member nhr-48;Nuclear receptor domain-containing protein): implicated via orthology, IEA based on VDR (Hsa)
- pbs-1 (Proteasome subunit beta): marker via orthology, IEA based on Psmb9 (Rno)
- zig-10 (Ig-like domain-containing protein): marker via orthology, IEA based on F11r (Rno)
- let-23 (Receptor tyrosine-protein kinase let-23;receptor protein-tyrosine kinase): marker via orthology, IEA based on Egfr (Rno)
- dbl-1 (Protein dbl-1): marker via orthology, IEA based on Bmp4 (Rno)
- daf-12 (Nuclear hormone receptor HR3;Nuclear hormone receptor family member daf-12): implicated via orthology, IEA based on VDR (Hsa)
- zoo-1 (Tight junction protein ZO-1): marker via orthology, IEA based on Tjp1 (Rno)

Disease: peptic esophagitis
INFLAMMATION of the ESOPHAGUS that is caused by the reflux of GASTRIC JUICE with contents of the STOMACH and DUODENUM.
Identifier: DOID:13976
Synonyms: Peptic Esophagitides; peptic reflux disease; Reflux Esophagitides; Reflux Esophagitis; reflux oesophagitis
Parent terms: is a esophagitis; is a peptic ulcer disease
